Organism: Homo sapiens
Source: Enrichr library DisGeNET
Set type: genes associated with a disease
Resource: https://www.disgenet.org

Genes (176):
ARHGEF3 STYXL1 CAMTA1 ZNF324B CPS1 DRAIC PRC1 IQGAP2 RFX2 PROSER2-AS1 RNPEPL1 RTTN PEAR1 ST7L AKAP10 TNPO1 BANK1 ACAD10 SIDT1 BAZ2A PRELID3B NFE2 CD36 PVR SLC35D2
FADS1 JMJD1C TESC LDLRAP1 SLC22A4 MAX ASAP1 PDLIM5 RASL10A MACROD2 GCSAML BRD3 CUX1 ACTN1-DT MEF2C-AS1 ADGRF5 STARD10 GPR137 ADGRE5 AP2B1 GRTP1-AS1 F2R DNTTIP1 NFASC FCER1G
TPM4 CARMIL1 ST3GAL4 PDCD5 PROSER2 MAP3K11 NIN DNM3 BRF1 LRCH1 SLC22A23 FGD4 RCOR1 TESK2 NPEPPS FAR2 PKD2L1 CABLES1 KDELR2 SSH1 BLTP1 GRK5 SPAG7 XRCC2 APOBR
DOCK8 CFAP251 CBFA2T3 CAPZA2 IRAG1 FAM53B PLCG2 SAV1 VWF MEF2C TMEM120B PTPN11 CNN2 BRD1 TRIM58 ATP6V1G2-DDX39B ANKMY1 MSI2 GFI1B RAD51B GP1BA A4GALT TAOK1 BZW2 DDX39B
TCF12 FNTB MXD1 EML6 ZMYND8 TMCC2 ZBTB16 INPP5K PADI6 LNX2 MIR3936HG PPP4R1-AS1 PDYN-AS1 PITPNM2 BET1L TRIM5 KIF1B BCL2 SLC24A3 ETV7 EPM2A ARPC2 CD226 DIAPH1 EHD3
PDS5B RASSF3 GP6 TBC1D14 PACSIN2 RASIP1 VAV1 ZFPM2 ACSL5 C4BPA DCAF5 MYO9B AFF1 RNF145 H2AZ2 SCGB1C1 NUP210L SLC12A7 PRC1-AS1 SIRPD STIM1 DDO ELOVL7 ITGA2B ELMO1
TAGLN2 CD151 BAD NFATC1 SLC35B4 SEC14L5 EXOC3L4 DENND2D CD9 SERPINE2 TMEM131L ACTN1 PXT1 CHURC1-FNTB TPM1 NECTIN2 PRDM16 SH2D6 TUBB1 RALB PDIA5 GRTP1 ARHGAP45 LINC01478 KALRN
MAST4

Gene set: Platelet mean volume determination (procedure)
